Structure: rest of epithelium of vagina
Species: Mus musculus
Database: Alliance of Genome Resources curated wild-type expression
Identifier: EMAPA:36456
Parent terms: part of epithelium of vagina
Aspect: anatomical structure

Genes expressed here (2):
- Dnmt1 (DNA methyltransferase 1): (TS28, RNA in situ)
- Kdm1a (lysine (K)-specific demethylase 1A): (TS28, RNA in situ)
